Organism: Mus musculus
Source: miEAA, miRPathDB GO Biological process mature

microRNAs (2):
mmu-miR-664-3p, mmu-miR-503-5p

microRNA set: prostate gland morphogenesis
